Organism: Homo sapiens
Source: Gene Ontology annotations
Aspect: molecular function
Evidence codes: IDA direct assay; IEA electronic annotation; TAS traceable author statement

Genes annotated directly (4):
- CHST11 (carbohydrate sulfotransferase 11): enables, IDA PMID:11056388; TAS; IEA
- CHST9 (carbohydrate sulfotransferase 9): enables, TAS
- CHST13 (carbohydrate sulfotransferase 13): enables, IDA PMID:12080076; TAS; IEA
- CHST12 (carbohydrate sulfotransferase 12): enables, IDA PMID:10781601; TAS; IEA

GO term: chondroitin 4-sulfotransferase activity
Catalysis of the reaction: 3'-phosphoadenosine 5'-phosphosulfate + chondroitin = adenosine 3',5'-bisphosphate + chondroitin 4'-sulfate.
Identifier: GO:0047756
Synonyms: chondroitin 4-sulphotransferase activity
Parent terms: is a chondroitin sulfotransferase activity
